# H2AZ1 (H2A.Z variant histone 1) (part 3 of 7)

Organism: Homo sapiens
Source: GTRD 20.06
Method: at least one ChIP-seq meta-cluster of the factor in the promoter, -1000 to +100 bp from the transcription start site

Bound genes, continued:
MAHAC, PLOD1, TIGD4, IL11, UNC5CL, ZNF32, RAVER1, MIER2, ZXDC, BORCS8, IMP3, CBLN3, CLCN7, ATRAID, BORCS6, VPS13B-DT, RBAK, TRIOBP, AL392086.1, POPDC1, SEH1L, ENSG00000258728, SHB, HACL2, PCAT19,
ARFGEF1, ZNF518A, MLLT3, ENSG00000256861, ACER3, SERAC1, AC020743.1, FDFT1, MRPL47, SAXO6, SEMA6A, FERMT1, AGPAT2, WNK2, CTDP1-DT, TMEM167B, AC087752.3, FREM2, ENSG00000234663, RNU5E-1, RAB21, OR5AU1, RNU6-369P, SHOX2, IL19,
MRTO4, C2orf78, STK39, MCOLN3, ENSG00000283563, GPR137B, AC005392.3, LINC02909, IL17RD, ATG4A, SLC35E4, TRAPPC2B, LCN15, MIR574, RXRB, C1QL1, MUC7, SLC25A38, TMPRSS11B, AC092916.1, KLHDC8B, ACTB, SLC38A2, HDHD5, FXYD3,
TMEM268, AC008574.1, ENSG00000232096, SAMD8, AC008738.1, ZFAND2A-DT, ATG4C, RASGRF1, EBF4, ENSG00000251715, ERMN, SLC22A23, FAM20A, GALNT1, NAPB, ZDBF2, RPS13P8, AIP, LRRC9, ZFP62, TMEM63A, CARD14, TMEM260, LINC02324, SLC1A5,
FTX, MADD, AC005632.5, ABCC10, PLEC, PTBP3, R3HCC1, C6orf120, ANAPC5, PXYLP1, TRIM46, ADAMTS15, ERAP1, KDM4A, ENSG00000231770, ENSG00000182057, LRRC45, EPHA4, TRIM27, PPP3CB, DIPK1B, MARCHF10, AL590822.1, NRP1, SOX9-AS1,
TREX2, AL138966.2, SLC6A8, PACS2, NUP153, ENSG00000279135, FLYWCH1, STX4, ZNF321P, EWSR1, LOC645967, FAUP4, ZBED5, SH3BP1, AC135048.2, CD8A, NSD2, ZNF710, JMJD4, HEXB, ENSG00000229782, COXFA4, AC009120.4, EXOSC4, TTC8,
AC008522.1, COX6A1, SHC1, C10orf143, AIMP1, DERL1, AC074050.2, GALNT9, LINC01553, DDX41, ENSG00000267144, RIOK3, APLP2, RSL1D1, GNAT1, IFIT1, ATP2A3, ENSG00000255439, WDR82, LOC101928450, ARPC5L, ENSG00000252211, AC118755.2, DCDC2, LINC00703,
LINC02266, GRAMD4, TIMM50, GARNL3, TOR1B, TRIP6, XYLT1, ZNF326, SRSF1, FREM3, ZWILCH, RP1, ST7-OT4, MIR4258, ENSG00000233099, ESCO1, ENSG00000260103, RNF139-DT, RALGAPA1, KRT10-AS1, CHILL1, PYCR1, ENSG00000224366, LOC102467226, AC093865.1,
H3P32, LINC02643, ZNF580, PARP16, LOC124902178, PPP1R42, RAD51C, CC2D2A, MRPL54, HERC4, CEP70, TXNL4A, PIPOX, TATDN3, RNA5SP95, RNU6-1317P, AC073050.1, TM9SF1, ENSG00000258653, ENSG00000248538, BOK, TIGAR, MRPL17, RNU6-1074P, ENSG00000253173,
AC022154.1, RPUSD1, TEX14, TOM1L1, RGS10, DPF1, MRPL43, AC002456.1, SH3GLB2, CD19, BMP6, BANF1, TAF1D, MIR4733, PDE9A, CASP6, VTA1, FABP6, OSBP, SEL1L2, ETFBKMT, RAG2, IDE, ANKRD18B, ADAM15,
HFE, UBE2F-SCLY, RPS6KA5, TSC22D3, POLE3, BTF3L4, EVA1C, ZNF367, QSER1, B4GALT7, LINC01962, POLR1F, ENSG00000260123, PKDCC, PPP1R12A-AS1, KLHL31, BRD4, CNTNAP2, ERCC6, AP002358.1, MTHFR, RNA5SP456, COX6B2, THBD, CILK1,
ZNF789, MED30, TRMT61A, ENSG00000230682, WASL-DT, ENSG00000278026, AKAP11, SHF, LINC01779, TPGS1, ENSG00000256720, ROR1, ALOX15, JPX, PANK3, ZNF84, BMI1, ENSG00000227406, CYP2U1-AS1, HES1, AC011601.1, AL355810.1, AC005759.1, SEC23A, MIR138-1,
LOC124902888, HOXD11, IRAG2, MAP3K20-AS1, BCO1, ALKBH2, HOATZ, BFAR, CSF2, AIFM1, ANGPTL4, ENSG00000280359, LINC03034, ENSG00000258427, ENSG00000235763, ACTMAP, ADGRG4, ENSG00000224565, FAM110A, ENSG00000249572, LOC124901858, ALOX12B, TECR, ANKHD1, ENSG00000282682,
MOB3B, ENSG00000222174, ZNF688, AL662791.1, ENSG00000259304, STK26, SCARB2, JAK2, CACNA1A, DRC10, SPSB4, CR559946.1, ENSG00000258689, BROX, MARCHF9, SMARCAD1, AP4S1, ZNF652, RNU6-639P, PHGDH, MIR3181, RNU6-338P, LSM12, PPP2R5C, C8orf76,
ITGB4, RNU5A-1, CPEB4, ANKRD31, ATP5F1C, TMEM232, LINC02963, INTS6-AS1, DNPH1, FNDC5, HNRNPR, RNU6-1324P, PERP, RNU2-17P, SLC25A27, CMPK1, SBF1, SUCLG1, ZNF407, RPS14P7, ENSG00000144455, SEPTIN7P13, Z82214.1, SYF2, SPINK13,
BAHD1, ARHGAP19-SLIT1, LINC03143, CCDC39-AS1, GSDMC, LOC105369885, PRORP, GRM4, TMED3, FRS3, APOL2, POP4, ENSG00000224861, STAT3, ENSG00000270200, SMCO2, LINC01816, CCNO, THAP10, AC079248.1, PPM1L, NECAP2, GALNT7, SPRY1, FBXL15,
TNK1, ESAM-AS1, LINC02471, ZNF174, BMP2K-DT, VAMP4, MIR4638, ZNF25, DDX28, ENSG00000260338, NR1D1, ENSG00000255966, ZNF114, PGAM5, PSMA4, EPS8, NFX1, BIRC2, PALB2, FOSB, PCNT, SSTR5-AS1, ENSG00000253917, KRTAP12-2, PUF60,
NUDCD1, RPA1, RN7SL30P, SLC27A5, PHC3, PIGW, PNPLA5, ALDH6A1, RNU6-1181P, RMI2, AC024651.2, RPL36AL, ASF1B, SLCO4A1, RPAP3, ENSG00000255508, LINC01111, PSME2, AC091062.1, ENSG00000229886, TCF3, AP003059.2, GFI1B, MRPS18B, TRIM9,
RGS4, KIF4A, SAR1B, PGM3, TMEM151A, HOTAIR, WBP2, EMC4, HDAC11-AS1, MAN2B1, ASNSD1, ENSG00000280890, ZNF648, PSMC3, TRAF6, TMEM248, AC008655.2, TASOR2, ENSG00000241993, PIGA, ENSG00000239500, CDK15, ENSG00000203441, OR2B7P, NDUFS8,
ZNF343, VN2R10P, CIITA, UBE2M, RNU6-392P, ENSG00000215067, ENSG00000280212, ZNF181, AJ003147.1, ERMP1, AC233992.3, IDH3B, AL356489.1, GABARAP, CENPU, CPB1, MEF2C, LINC00520, CHIC2, C14orf93, SCAMP1, MIR770, ENSG00000213118, LINC02550, AC006967.2,
LINC02764, KANSL1L, CUEDC1, S100A6, MCRIP1, ACTN4, ENSG00000251445, TCEA3, RN7SL525P, IGFBP7, PAIP2, LDB3, LOC124902079, IQCE, SEPTIN7, ZNF101, TYW3, AF124730.1, AL354892.1, AC051619.8, RNF157-AS1, RRS1, TTC28, GUCY2D, PKNOX2-DT,
RABL2A, PARK7, UBR7, TBL1X, HIF1A, BRPF3, ENOPH1, AGPAT5, ANKRD10, AC078850.2, ATP6V1C1, SNORD114-1, LOC100128993, DHX40, TMEM132A, PEX5, XRRA1, LOC124903074, PPFIA3, LPCAT2, DIRAS2, ENSG00000281899, AC010997.2, COX6B1P6, MIA2-AS1,
ITPKC, TMEM208, ENSG00000004866, SPG11, CGB7, SEC16A, UBL5, AP000755.2, URI1, S100A1, ENSG00000283162, SLC28A3-AS1, MALL, ASTL, ENSG00000268230, TCP1, TJAP1, C21orf58, EMCN, E2F2, ZNF850-DT, PSTPIP2, TFAP2C, AC079610.1, EDC3,
OR10G2, ENSG00000213160, MED8, ADCYAP1R1, ZNF615, RNF103, TSPAN31, LINC02609, LRRC14, TNFRSF12A, TMED10, PIGBOS1, STXBP1, PLEKHB1, KIDINS220, LINC01972, SARAF, CDRT8, PNLIPRP3, AL450267.1, SATB2-AS1, SNORD114-3, MEIS2, PLRG1, CKS2,
MCPH1-DT, AC016405.2, ART3, AL139246.5, LINC01611, AP003119.3, BEAN1-AS1, ENSG00000223475, FAM168B, PAPSS1, CDC42BPA, MIR3939, SNCAIP-AS2, AARS1P1, STK32B, SLC44A1, ZNF3, AL138733.2, EEPD1, CDK7, HMOX1, ARC, GARRE1, LGR4, NCSTN,
LDHA, POLB, ENSG00000234336, AC104564.4, OTUD3, RNU7-124P, TRADD, PIK3R4, COL7A1, PDE7B-AS1, PRCC, PLAUR, EXPH5, ENSG00000220960, LOC124903523, PDE8A, GLIPR1L1, CDIPT, CD72, GNB1L, OSMR, ENSG00000151327, UBE2D2, ENSG00000259702, SLC39A3,
AC061975.1, PARP12, ENSG00000250519, CD40, OSTF1, HACD2, RTP3, HMBOX1, ENSG00000269476, ENSG00000258677, ENSG00000249888, AC093512.1, TUFT1, TSPO, TEX264, FRG1HP, AC068724.1, MT-TF, CASC17, HCG15, WIPI2, CTU1, NPR3, PMPCA, RABGGTB,
ST3GAL2, MALT1-AS1, ENSG00000230216, GNG4, ULBP3, RTN2, GFUS, APOOL, MTUS1-DT, CNOT2, ARHGAP26, MTAP, FAM225A, ENSG00000276206, PIAS4, AKAP19, PSD4, AC096736.1, TRIM68, STIMATE, NIPAL1, DUS3L, CYP4A11, GEMIN7, ATP6V0E1,
RRM2B, VRTN, ALS2CL, ZNF175, ENSG00000227682, ENSG00000273724, SPATA12, ENSG00000273272, RP2, NAV3, AGK, MIR548H3, ENPP5, ZNF804A, GPN1, YAP1, EIF4BP8, ARHGAP4, C19orf81, ENSG00000179362, IGHMBP2, WFDC10A, TENT5B, THG1L, INTS3,
ENSG00000259348, ENTPD5, HAO2, GLI1, ENSG00000256206, GUK1, SNRPD1, BTG3-AS1, ENSG00000227371, LINC00358, ZNF443, TPTE2-AS1, RIN2, SLC35B4, ENSG00000261423, TMEM156, SLC30A7, EXOSC7, ZNF524, NAGPA, CFAP57, BCL2L12, GRAMD2B, UPP1, ADM2,
ZFHX3-AS1, SLC8A3, FLJ33534, RGS2, TOMM22, DCXR-DT, CCT2, RPS29P10, RPL26L1, ZNF670, MIR3675, PTAR1, BCL11A, RHOU, DPY19L3-DT, ENSG00000267487, FERMT2, AL109930.1, FBXO6, ENSG00000260007, AKTIP, PDE4DIPP6, TAP1, CNTD1, PSMD1,
NDNF, ENSG00000232909, HS1BP3, NOP9, TMEM160, KBTBD11, SNTB1, ENSG00000231703, RNPC3-DT, ENSG00000225475, COG7, LOC105373496, TMEM216, RPRM, LINC00612, ZNF271P, KLHDC2, SH2B2, UQCRFS1, LPAR1, KANSL2, MSL3, NADK2, ENSG00000258457, THOC1,
OIP5, MAPKAPK5, ABCB10, TMEM139, ENSG00000273674, YTHDC1, C1QL4, DKFZP434A062, EBF2, CFAP58-DT, LINC01895, PSRC1, ENSG00000248652, GTF2H2C, MCC, GBX2, TMEM107, STXBP4, AC090360.1, GRINA, IGLV1-41, FAM76B, ENSG00000253695, WDR24, SNRPBP1,
ENSG00000255327, RECQL, KIAA1328, APLP1, POLE2, M1AP, AK1, CISH, RIOK2, EXTL3-AS1, PIEZO1, ENSG00000249332, ZMYND8, F11, GOLT1A, TMEM198B, NUP58, CHCHD3, ENSG00000259319, MYSM1, TMEM128, KLHL28, PRR29-AS1, EFCAB3, PIGX,
MTMR4, TTC21A, SEMA3G, NTN1, POLE4, NPTX1, RPL23AP77, ENSG00000235058, MARF1, ENSG00000230834, LINC00853, CAND1, SNORA21, TSC22D1-AS1, CFAP74, AL132821.1, ENSG00000242675, ENSG00000280040, MYO15B, SLC39A13, KRTAP3-3, STAT1, CLK4, LHX9, DNAH3,
TNS1, ENSG00000267618, RRP8, GALNT11, MAP4K2, PICK1, AC090826.2, HOXB7, RPAIN, TMED4, DNAI2, ANKRD36, COQ10B, PDCD6IP-DT, FLG-AS1, ENSG00000264772, EEF1A1, RASAL2, ZFYVE28, LOC124904890, FASTKD3, NPM3, SHC4, CD109-AS1, ENSG00000258569,
STING1, SACK1D, MEA1, UBD, DMTF1-AS1, SLCO6A1, AFG2B, ARPP19, OVOS2P, AC068580.1, TRMT10BP1, CCNO-DT, MMP12, ELMOD2, TPST2, PPP1R26-AS1, LMF2, LINC01339, SCPEP1, AL133396.2, ATP1A3, TIRAP, TEX26-AS1, EBLN3P, SLIRP-OT1,
PITPNB, TMEM100, AC011611.2, PRDM16, SH3TC1, CTTNBP2NL, FN3K, DCBLD1, PNLIPRP1, PAX8-AS1, ZNHIT1, AC090791.1, NAPEPLD, ELF4, SPACA6, NUDT16L2P, DUSP28, COPS2, IDH1-AS1, CFAP65, CERS5, SP5, SSNA1, ZNF440, BTN2A2,
DTYMK, BTG2-DT, PIGV, SLC39A1, SULT1B1, ENSG00000234680, RRP12, ENSG00000269749, SMIM20, VPS26C, STEAP2-AS1, ENSG00000261420, RNF185, ROCK2, EXTL2, FRG1BP, UPK3A, B4GALT1-AS1, TNS3, TFIP11-DT, MCM3AP, SETD1A, MAP6D1, HERPUD1, STK4,
ENSG00000264289, SLC26A2, RNU6-474P, AC105398.1, NDUFA2, CNBD1, LINC02401, RN7SL77P, C1orf220, SH3KBP1, PSMD14, ZNF611, HNRNPUL1, DHRS7, ENSG00000268107, USPL1, GSTCD, ZNF767P, ADI1, VAMP1, THSD7A, NUTM2B-AS1, BTN2A3P, BABAM1, ODAPH,
ANKHD1-EIF4EBP3, ENSG00000234800, PCMT1, CSE1L, GNGT2, IWS1, ARHGAP31-AS1, MPC2, AC099541.1, ENSG00000225333, PRKCE, CYP24A1, PEBP4, ZNF689, ENSG00000252139, MRPS17P1, MYO19, DENND6A, PARP11, RAI1, FSD1L, AC079790.1, NUDT22, CDC40, MRPS27,
NT5DC3, ENSG00000224887, SLC38A10, PRR12, ST14, CATSPER2P1, FIGNL2-DT, LINC02945, MAGIX, SNORD95, PCDHAC2, UTP6, KCNJ3, RLN1, ENSG00000279641, ENSG00000273046, FXYD4, LINC02029, APCDD1L, MS4A6E, LOC105377329, FSTL5, LCA5, SULT1C2, CRY1,
S1PR2, SLC22A15, SOX12, SLC22A4, OPN5, TMCC3, BTBD3, MLLT6, KCTD2, PIGO-AS1, MRPS7, ARVCF, DCANP1, LINC01730, MIR762HG, DNAJA2-DT, NYNRIN, NFIB, MNAT1, LINC01558, MT-TL2, PSD2-AS1, UBE2E2-DT, SCN9A, AC092944.1,
AL020997.2, MATR3, SCP2, MAPRE2, ENSG00000235035, FGFBP3, ZNF396, RUNX2, SEL1L, TCFL5, CYBA, AC114316.1, PRKN, CEMIP, AAK1, RNASE6, TTC36-AS1, CRIPT, ENSG00000219797, HK1, AC007991.3, HLA-DOA, TMPRSS4, RB1CC1, SLC29A2,
CSK, STX16-NPEPL1, LINC01607, ZNF419, CRIP1, DCUN1D5, ENSG00000227438, CCL3, SAP30, SLC25A51, SARDH, RPL10P4, ENSG00000238166, RMC1, ENSG00000258184, MALT1, TMEM79, LINC02210-CRHR1, CNTRL, P3H3, ENSG00000249278, RNF126, ZMYM3, WDR6, C19orf25,
CASTOR1, NUBP1, N4BP1, RAMAC, ENSG00000267265, AC127029.2, MAP3K20, CYP26A1, SUGT1, ZNF189, FSTL1, EXT1, BOLL, ECM1, BCKDHB, PRPF38B, AC096745.2, ZNF263, RXFP4, MAP7D3, NCAPG, LINC02541, SPCS2, LNX1-AS2, ENSG00000262481,
MIR3199-2, SLC35F2, TAF12, YWHAH, ENSG00000283155, ZNF708, AL157817.1, CDK14, ASH2L, ZBTB20-AS4, RALGAPA2, NKAPD1, SLC27A1, ENSG00000237955, C4orf54, TRIB2, TMEM231, MAK16, CAMK2N2, TRAJ7, OOSP1P1, OR5K1, ENTPD4, PPP6R1, AC007491.1,
LINC02579, ATP6V1E1, CREBBP, AKAP1-DT, DGKH, ADGRF1, ACY1, MREG, LINC01013, SMG8, SUPT20H, SDK1-AS1, EIF3A, DDIT4L, ZNF607, MAGI3, WBP11, KRT8P11, EIF1, ENSG00000227300, RELL1, AC015726.2, C16orf46, SKIL, C11orf58,
OR52Z1, RNA5SP18, TTC22, ZNF143-AS1, SLC44A4, AC108868.2, LOC105372209, AC079447.1, GMNN, RBBP6, NOD2, RAB20, PABPC1, CEMP1, AL049796.1, OVOL2, LOC101928796, SHISA4, SMYD5, NUF2, LINC00452, FPR1, RNU7-1, PPIC, RNA5SP535,
MIR203A, TMEM52, MIR4279, ENHO, RNA5SP234, GGT1, AL353803.4, MED4, ZNF512, ZNF566, AL161772.1, SLC17A9, AC074212.1, WDR72, DFFA, ENSG00000213172, PSME3, NBPF19, PPP1R1C, PYROXD2, AC006581.2, TESC, KLHL35, LUM, ENSG00000256627,
RPS7, LRRC37A17P, AL356488.2, RPL12, CLRN3, LINC02608, WDR36, PLXDC1, KRTAP9-6, ENSG00000232065, BOLA3-DT, ENSG00000279446, AC022182.1, MAPK8, MIR1245B, ENSG00000227110, MID2, LACTB, RASSF8-AS1, SEMA4A, ENSG00000257139, CIC, MEOX1, RNF139, TASOR,
FAM234B, ZFYVE16, ENSG00000187812, TUBGCP6, AC068205.2, MARCHF5, ROR2, SCUBE1, RPS3P6, MAP1B, PHF12, ATP6AP2, ANKFN1, CBX3P2, MXD4, GPR20, LRRC52-AS1, SLC9A3-OT1, CISD1, AC008250.1, RPS20P28, ENSG00000111671, AC092958.2, TMED1, ENSG00000271119,
NLRP1, ZER1, FOXO3, EHD2, DTD2, HCP5, NPAT, TMSB4X, LOC124903418, PRDM11, SCML1, TMEM68, AC013731.1, OTOP2, LINC02083, MSH3, KCNK13, NELL2, ENSG00000224043, PDXP-DT, MLXIP, MRAS, TMEM169, HERC1, PKD1L2,
CHIA, ENSG00000283376, DNAJC27, ENSG00000279230, LINC02984, H1-7, TRPV2, ENSG00000216523, COX7A2L, CENPX, LINC02693, ENSG00000246095, ZBTB5, LINC02273, CMTR1, SETX, URAHP, MIR4487, MRPL9, PTK7, UQCC1, REEP1, NUDT19, CHAMP1, Z82244.1,
MIR34B, ENSG00000249085, CHST7, PNP, MIR1302-3, DIP2C, PITX1, SP100, RNA5SP221, TMEM82, POC1B-GALNT4, GASK1B-AS1, ZNF576, LEPROT, ACP2, ENSG00000233098, SORBS3, RNU4-83P, RARB, EMX2, TMEM254, BMP8B, ENSG00000232089, FANCD2P2, ERICH6,
VPS4A, PSAP, MIMS1, SVIL, GABARAPL1, EGLN2, UBR3, TRMT61B, SDHAP3, OSGEPL1, SLC2A4, CIZ1, SMARCD3, TRIM65, CMTM3, RERGL, ATP5PD, MN1, SP4, ENSG00000271395, ENSG00000276828, ENSG00000260602, RPS6KA3, TBCA, MT-TQ,
ENSG00000271219, ENSG00000231793, PMFBP1, LOC124900326, RAPGEF1, DUS1L, KCTD6, RNU7-11P, ERICH6-AS1, C6, TCL1B, FAM90A10P, SUMO3, PGBD2, MTSS2, RUNX3, KAZALD1-DT, GPR78, KLK1, ZNF107, LMNTD1, MCUB, LARGE1-AS1, ATE1, TTC9-DT,
GABRA3, MIDEAS, GOLGA8B, TRIM3, ATG4B, LAPTM4A, MYH14, LRRFIP2, CRIM1, NAA30, AQP3, ENSG00000250017, ZNF248, INCENP, BLOC1S6, PPIB, AC087280.2, AC012506.2, PDLIM7, AC055811.3, AC037450.1, ZBTB8A, C1orf52, CCNB2, LIX1,
FBLN1, LMTK1, STK16, AP005273.1, TM4SF18, URB1, ENSG00000257912, SUFU, SYCP2L, HIRIP3, TAX1BP1, GPC2, MARS2, ACO2, SAT1, OGFR, LINC02104, ENSG00000226565, AP1S3, RPL31, MYADML2, SPIN4, GRK3, FAM86DP, RNU6-225P,
LOC101928924, HS3ST1, AC130343.2, LTAP1, SSBP2, ENSG00000278077, MMGT1, PRKG2, SMIM29, PCDHGB3, ZNF530, NOL11, KCNJ10, NACAP5, ENSG00000259899, NCKAP1L, RPRML, SIPA1L3, TCEAL4, AC106037.3, SP8, ARHGAP8, AC007922.1, TRDV3, HLA-DRA,
SDC2, ENSG00000246627, LOC401703, ZNF572, LINC01911, TEAD4, SYNPO, TCEANC2, ENSG00000237470, CLBA1, KCTD17, ENSG00000278887, MIDN, ACAT1, B9D1, CUL9, OLA1, BCAS3, DDX50, TNFRSF19, FH, INKA2, AL139099.4, KBTBD7, HMGB1P50,
SETD9, NOX1, SMARCA5, RGS9, MT-ND1, PPFIA2-AS1, AC106795.3, CLPP, RUFY4, CNIH3, CHN1, NAXEP1, EXOSC5, DNAJA4-DT, AC079313.2, DUSP26, FHL1, SPRY2, HSP90AB1, TXNDC12, RN7SL3, EBF3, ITIH5, AL513128.1, MIR4276,
LINC02410, VPS9D1-AS1, ENSG00000279001, CDC26, MORF4L1, RNFT2, AC139718.2, SECTM1, RPL13A, FGF22, ZNF264, SERPING1, ACVR2B-AS1, CCDC92, IZUMO1, CPQ, GFY, CREB3L4, ENO3, FKBPL, DEFB135, ATP8B2, POPDC1-AS1, RILPL1, ENSG00000229143,
FRYL, AREG, ENSG00000230119, PARP6, AC010273.3, TMEM114, LMF1, ATAD2, GET3, AL583722.1, DNAJA4, ZNF296, LOC100422188, STXBP2, LINC01944, ADAMTS2, MTA2, OSBPL10, LINC01317, TTC21B, MYO10, OR10Y1P, GPBP1, ENSG00000244619, MINDY1,
TRIB1, TMED5, CRB1, MAOA, ENSG00000235050, CCDC74BP1, TAF3, CRNKL1, LINC00856, ADAM10, TEX9, ENSG00000271576, RECQL5, CCDC87, LINC01890, DNPEP-AS1, ATXN7, DTX4, SNHG25, IRX6, FAM169BP, LOC124900256, ZNRF2, GM2A, NICOL1,
TRIM41, LRIG3-DT, NUP160, CDCP2, CCNT1, ENSG00000249679, LINC01864, EXT2, CPE, MAP2K5, AL513314.1, LHX6, SRRT, ENSG00000272277, CYRIA, TTYH3, ADRA2A, RBM43, KRTAP9-8, NLN, TK2, LMNTD2, OR52J2P, PLEKHM1P1, AC018616.1,
MRPL41, ENSG00000272741, LDB1, SEM1, YBX2, PLP2, ENSG00000282111, AL139824.1, PPAN-P2RY11, ATG12, HGH1, KCTD13, LINC00682, BCL6B, TMTC4, FEM1A, ENSG00000228485, HOXA11-AS, FOXM1, RNU6-363P, FBXW7, ASXL1, AC092155.1, CSNK2A1, TMEM53,
TSSK3, TRAP1, OXSM, TOMM20, RPL4, LINC00957, CEP135, ANKRD42-DT, BRS3, PCNA, MAGOH-DT, ENSG00000258665, PDE4DIP, EFNB2, BCAS2, RPL38, PTPN12, AL356124.2, DAW1, TMC5, SNORA50C, LOC101929566, GNG12, IFT20, RNF167,
SRRM3, AC103952.1, CRTC3-AS1, MIR638, RPL7AP71, DKK1, TMEM214, ATP8B1-AS1, ENSG00000235020, RGS5, NAA20, AC005280.1, RFESD, GATM, GBA2, ENSG00000279840, MTCYBP45, NOM1, SLC8A2, CEP152, POP5, RNU6-559P, CYP4V2, TIGD1, ENSG00000217680,
ACSF3, ADD3, UBXN4, NHERF2, NBPF11, GLIPR1L2, DCAKD, GNA13, HOXB2, CCDC126, HTR4, AC069148.1, MOSPD3, CRLF1, CHN2, C1orf50, RSBN1L, AC005696.1, SLC17A2, CNOT1, FRAT1, LOC105370024, ENSG00000280417, AL356108.1, AP004609.1,
LOC100129923, MORN2, ENSG00000270516, OPLAH, C1orf198, DLEU2, HECTD3, IFI27, LINC00847, ENSG00000261459, SLPI, CFAP91, BPHL, GRM8, DLD, FAM86GP, MC5R, LINC01376, PSMC4, MOCS2-DT, RNU4-11P, MED15, ZNF592, ATG2A, DGKE,
PAH, LOC101928819, MIR3124, SLC30A3, TULP2, CCDC9B, ENSG00000248209, ARHGAP32, EIF4EBP1, ENSG00000225185, RB1-DT, PARG, SNORD114-22, SLC35D1, SLC20A1, CORO1B, SRGAP1, TMEM63B, SPIN2B, AC105460.1, FAM169A, EXOC6B, GPD1L, DNAJA1, HSPA6,
RNY3, MCIDAS, AC254629.1, STX18-AS1, CRTAP, GALNT18, ZNF892, ENSG00000279613, CRACR2B, PROSER1, ABL1, ENSG00000154874, DTWD1, ENSG00000279593, LINGO1, DAB2IP, TMEM143, CYFIP2, ENSG00000279692, DLG1-AS1, ENSG00000233659, WDR47, LOC124900886, ZNF668, DNAAF4,
HIRA, SPMIP11, HSD17B11, ETFA, CCT4, GRID1-AS2, SRD5A3, AGPAT1, KCNK6, ADGRV1, TIMM21, DCAF12, ENSG00000226435, MARCHF4, FAM66B, TFEB, CCN1, CPPED1, C1GALT1, TDRKH, GNMT, TPM2, MBD6, MIEF1, SPATA2,
PAQR9-AS1, ENSG00000244036, MT-TE, CTNNA3, IL1R1, LIN7C, ENSG00000260774, CXCL1, RAB18, MUC13, GRPEL2, PSMG3, AC123595.1, KRTAP5-3, NDUFV1-DT, ENSG00000230024, TANGO6, MMP20, IRGQ, CD80, SEPTIN1, ENSG00000259251, MRS2, DOCK7-DT, APAF1,
VOPP1, CEP78, COMTD1, TSPAN5, FLVCR2, MED20, MTCO2P4, GCNT2, TIPE2, CCZ1B, RALY, PAICS, LOC124906209, LOC124900519, ENSG00000225205, IL1B, RN7SL183P, AC010451.2, LINC02008, LINC01902, LRRC8E, EHD3, KSR2, LRR1, ARHGEF19,
DIS3, ALDH3B2, ENSG00000250999, ARSA, MSI2, MYCBP, TUBA4B, MYLK, RASAL2-AS1, RNU2-12P, CHST1, YBX1, PKMYT1, RPL7A, ENSG00000224460, SLC6A17, ADIPOR1, DPY19L2P1, TMEM98, ENSG00000256347, SRPK1, TASP1, GNG10, MED1, SLC7A11-AS1,
ENSG00000256594, AFG1L, MPRIP, MIR3165, BLTP3B, CENPK, LOC100288637, RABIF, MTTP, SMAD4, ELAC1, LINC02739, LSG1, TAX1BP3, AC125603.1, TSPAN4, FGG, ZNF747-DT, PRKAR2A, HIC2, ENSG00000273049, EXOC3, ENSG00000283117, ENSG00000270673, RNF44,
RNU6-1299P, ACTN1, ENSG00000254190, ENSG00000223804, SPC25, AC005828.5, ENSG00000260565, FBXO2, RNU6-668P, LAT2, GLDC, ENSG00000260851, ISLR, AC019349.1, CFAP298, SEC61A1, PEX39, PHC2, ZDHHC13, LINC01970, CATSPER1, AC012676.3, BCAP31, CD276, IPO13,
TINAG, DYRK1A, ANKRD36B, CLDN2, MRPS17, IL21R, BRME1, AC005229.4, ENSG00000214121, CSE1L-DT, RB1, RNA5SP73, ATF6B, TARBP1, AC010654.1, CYTH1, ENSG00000151611, CCNK, AC104564.2, PARP10, S100A16, CTSO, CMTM7, CKB, UQCC4,
PTGES2-DT, LINC02181, LOC124903417, LOC124909376, COL9A3, KDM4B, LINC02800, PRKAB1, ZCCHC7, ENSG00000248503, ELMO1, DNAH2, ZNF292, Z99943.1, ITGA5, PDE2A-AS1, ENSG00000237517, RN7SL301P, BRAP, ENSG00000258691, CES2, KIAA0586, GOLGA2P5, LENG1, SNX29P2,
CRYGEP, ENSG00000258570, MYBL1, AKAP3, KRTDAP, RNU4ATAC2P, B3GNT9, ENSG00000278382, KIF18B, DHRS13, AC022596.2, MMAB, RBM26-AS1, ENSG00000268173, MAPKAP1, RNU6-271P, AC104836.1, PCDHA4, ZNF787, ENSG00000225984, CKLF, LINC00602, VPS33A, KLF8, DCTPP1,
PSMB10, PFKP-DT, PRR11, UBA1, TRDMT1, ENSG00000225480, MYG1, SHOC1, SRSF7, SLC6A4, AL606491.1, FEZ2, PXT1, SRGAP3-AS2, AC091173.1, CHMP7, ENSG00000275386, RNA5SP180, HAGHL, WASHC5, AC010099.4, PCLAF, ENSG00000259053, TTBK1, C3orf52,
GATC, GOLIM4, ENSG00000226386, YIPF3, DZIP3, AL359636.1, STX5, DERL2, TRIAP1, NFYC, R3HCC1L, GABPB1, ZNF358, KIF16B, YAF2, RAP1B, SGO2, ST6GALNAC6, CCDC88C-DT, RNU6-563P, AC139712.3, FBXO33, AC121757.1, DNAJB12, CCZ1P1,
CACNA2D3, PRRG2, GID4, RBM33-DT, PLGRKT, RNPS1, SYTL5, MIR583HG, CDKN2A, C8orf33, SECISBP2, NOSTRIN, DEFB123, ENSG00000249367, AC099508.1, ENSG00000264443, ETS1, ARHGAP40, BAIAP2L1, AF064860.1, WDR73, TAF1L, PSMD14-DT, TRIQK, LYRM7,
FCRL3, CCNL1, MIR3678, AL160396.1, AC064801.1, DCN, OPHN1, AC103879.1, PNPT1, ENSG00000262099, NEDD8, TRUB2, CDT1, NEUROG2, LRMDA, SVOP, TM9SF4, ADPRHL1, MRGPRG-AS1, EIF4E3, RPS15P2, AUP1, SLC1A2, ZNF222, XPR1,
CBX3, NEK2, CHD3, CITED1, ENSG00000255921, HDAC2, ZNF251, RNF152, ARSG, ASB9, MT2A, ZEB1, CRKL, AAGAB, CAPRIN1, PPM1N, IQANK1, SUPT7L, CTNNB1, ENSG00000244479, TMSB15B, PDLIM3, TMEM138, LOC105379342, ZNF808,
ENSG00000233410, RTKN, FGF7, TRAV34, SPAST, TLL2, MAPK11, SEC63, AC073071.1, PTPN23-DT, PGPEP1, CGRRF1, ZDHHC20P2, ENSG00000269019, GDF11, TEX10, SRCAP-AS1, ZNF521, AL121612.1, ATP6V1FP1, MIR4503, MRGPRX7P, RARG, PPP4R1, RHOH,
PDE4D, AC010624.2, ENSG00000276397, AF213884.3, RPL36AP38, TSPOAP1-AS1, EFCAB11, MIR4783, HAVCR1P2, DMPK, PPP1R37, C7, ENSG00000272762, ENSG00000234551, POLD2, CIMIP6, TMEM41A, CDC16, ENSG00000242736, CDKN1C, MAPKBP1, BMP4, LGI1, AC092171.4, ELOF1,
FBXL18, NBEA, PRDM10-DT, TIMP1, RASSF6, LINC00491, PSMD7, TUBB4B, SPAG4, AP003419.2, AC114812.2, PLA2G12A, ENSG00000272162, RPSAP44, LYPLA2, STAM-DT, MRPL3, SRRM5, MRPS9-AS1, ENSG00000225138, DBT, AC007029.1, MYO3B-AS1, IARS2, RAP2C,
FGF14-IT1, COX8C, AKT3, AC069023.1, TM9SF3, CACNA1G, COX11, MRPS33, RHOBTB2, PPEF1, CSGALNACT2, LINC03078, ENSG00000240524, LOC124900193, FSD2, CFLAR-AS1, AC104071.1, LRATD2, NMUR1, MB21D2, IL4R, CCDC149, MTOR, TOR1A, CNGA4,
CEND1, FEM1AP3, DBNL, MYRIP, DNAAF19, MTLN, EFCAB14, ENSG00000240050, SRP14-DT, RNA5SP65, AC106028.2, LINC01460, STX1A, FUNDC1, ENSG00000253196, ENSG00000272801, SH2D6, ENSG00000272259, MIR4703, PTPN4, ATP2B1, PCOTH, FARP2, LOC124904986, ENSG00000257649,
ZNF670-ZNF695, PPP1CC, ENDOU, LYPLAL1, MIR615, TRIM51JP, SNORD114-10, ACAA2, PCGF6, CCDC70, ZBBX, VASP, GPAT3, PHLDB1, ZC3H6, DSTN, RRM1, DNMT1, RAI14, ENSG00000242244, EGR4, ETV2, LINC03043, SLC33A2, RBM11P1,
KCNH1, ENSG00000239238, DSCAML1, IMMT, GALNT6, LZTS3, TTC24, ENSG00000214433, RSPO1, VPS45, AFM, ALPL, ITM2C, AC013480.1, ENSG00000226355, SEMA3C, ZNF561-AS1, AL136172.1, DNM3, SNF8, VWDE, SMAD6, AC074131.1, PI4KA, CEACAM21,
G6PD, SPATS2, B2M, RNU6-952P, ENSG00000271495, C19orf47, TMC1, RO60, PCYT1A, AC007673.1, TENT5C-DT, MGAT4D, NADK, ENSG00000231150, SEPTIN7P2, GLB1, KRTAP3-1, AL122023.1, ATP5IF1, GAS2, GOLGA8A, DOHH, BMERB1, ZNF239, DNASE2,
PGM1, LOC105378289, ENSG00000254119, ENSG00000278773, AFAP1L1, ENSG00000223503, SSU72-AS1, SWI5, CCDC88C, BAZ2A, HERC5, MYL12A, GPAM, CACNB4, CALCA, NR2F1-AS1, SGPP2, KTI12, TRMT1L, ARID3C, ARHGEF25, INSRR, ENSG00000254774, ENSG00000251298, ENSG00000261220,
DCUN1D4, NAGS, EMB, PTGS2, MRPL55, PCCA, LAMA2, TNPO1, ACTR10, ZBTB11, ENSG00000251396, VSIG10L, ENSG00000230695, PRKCA, AC020765.2, ASS1, SMC5, ASIC1, UQCRH, SH3BGR, MCM8, ANKRD55-AS1, ITPR2, CDC37, MIR3197,
SCNN1B, CSRP1-AS1, PCDHGA8, POGZ, MOV10, LINC01159, ALYREF, TEX30, PSEN1, DUSP7, BRCA2, ENSG00000283663, LOC388282, TARID, BEX3, TRAV22, POLK, VPS36, ENSG00000245468, SHLD2, ITPRIPL1, CCAR2, AC128707.1, SLC41A1, CTNS,
DPYSL3, COL5A2, ENSG00000241411, ARL2, MIR378A, ENSG00000215486, ENSG00000247570, RNU6-1148P, LINC01359, SYNPO2L, PPP1R11, LINC02118, STARD10, GALNT8, MRC1, LINC03121, CARD8-AS1, ZNF335, DCP1B, ADAMTS14, CAPZA2, HSP90B1, USP3-AS1, AKAP8, ANKRD20A5P,
CENPB, MISP3, FKBP5, USP27X-DT, NCKIPSD, KANSL3, CNNM2, SH3BGRL2, ATP6V0E2, SEMA7A, DPEP2NB, IRX3, R3HDM1, SLC67A1-AS, ENSG00000253264, LINC03013, AC005162.2, LRRC23, ENSG00000276428, EIF2AK3-DT, ENSG00000279283, USP34-DT, DANCR, CYB5R3, GDPD5,
RNY1P5, TRBV2, TOMM40, PLEKHG6, ANGPTL6, CD83P1, ENSG00000205625, RNPEPL1, SLC30A1, CLEC10A, HSPA12A, RBM28, ETV6, C19orf44, H2AX, PPFIBP2, ENSG00000259349, PCM1, AC015871.4, PRR3, NCAPH2, TMPOP2, AL022318.1, RFPL4B, SLC35F3,
LIN52, ALMS1, ENSG00000231547, METTL14, PRMT3, ZDHHC3, SNHG29, CENPS, ABCA5, GARS1, ZNF225, LINC03189, STYXL1, FYCO1, ENSG00000280219, S100A11, MCM3AP-AS1, ENSG00000230570, AKAP8L, LINC02955, MCM4, ENSG00000272617, ENSG00000249240, ZNF792, ZNF155,
NCF4, B3GALNT2, NSUN3, CNOT8, ABHD2, TMEM141, PLEKHA7, ARSI, CCDC191, RNVU1-4, BCL2L1, MANEAL, NDST3, MLH1, ENSG00000269119, ENSG00000279221, EIF2AK3-AS1, GDF3, FAF2P1, FCRL2, ENSG00000254483, PARD6G, ZNF202, ENSG00000254692, HSD17B7P2,
TEX13B, RWDD1, MIR3148, C11orf52, ENSG00000245694, ENSG00000237555, HOXB9, ENSG00000274823, PSMD4, PPT1, GTF2A1, ELAPOR1, ENSG00000268750, DCAF11, ENSG00000251504, LEF1-AS1, AL353771.1, SLC25A43, AP000911.1, NAE1, VSIG10, RHNO1, LOC124905013, ENSG00000260714, TJP3,
FSAF1, GFOD1, CSPP1, FDPSP9, ELAC2, TRIM38, FAM219A, ENSG00000236347, LINC01278, SBNO1-AS1, ME3, ESRRB, NDUFAF3, COXFA4L3, RPS20P29, AC144831.1, GOLGA6L2, ENSG00000250705, ENSG00000250728, PLA2R1, ANKRD50, POMGNT1, ENSG00000267360, MTRFR, AHNAK2,
MRPS15, SMARCA2, MED21, GCK, FAM161A, LOC100129589, URB2, MROH7, EPM2A, NES, GSK3B, HNRNPA2B1, RNU2-4P, ADAT3, HECTD4, PTP4A2, ZC3H15, MILR1, MIR6080, GLRA3, SEMA3A, NUP210, CLEC20A, LINC01641, DNAJC14,
ENSG00000253377, VTCN1, PLK2, SEPTIN2, ERGIC1, LYZL4, ENSG00000267778, AC018697.1, RN7SL705P, DGKD, PCNX4-DT, ENSG00000225746, ENSG00000229357, MPP3, WDR5B-DT, EVX1, UBE2O, URM1, MTA1, SNHG12, NECTIN2, FGF14, DIPK2A, ADGRL2, ENSG00000279362,
LINC02733, AP004609.3, PRR5-ARHGAP8, AC211433.2, YWHAG, ENSG00000223478, HRH1, ENSG00000242507, MAPRE1, ENSG00000226822, ZSWIM5, CDC20, ZBTB25, LBX2, BMP2K, TARS2, TTLL12, CAV2-DT, CNOT11, NOG, PPP6C, ASPSCR1, ENSG00000266943, TRG-AS1, MIR3926-2,
DOCK10, RGL1, ENSG00000272446, ZNF410, QSOX1, PRKCQ-AS1, LRRTM3, ENSG00000235214, TMEM35B, USP6NL, ADGRA3P1, AC005342.1, ENSG00000237786, FAHD1, RN7SKP276, ZDHHC18, AC008083.3, PPP1R36, SNX4, ZNF511, MOB1A, GNL1, ATMIN, PRR11P1, THUMPD2,
AC013472.2, ENSG00000235501, STX18, RHOF, CDC27, KIAA0930, GTPBP8, PCAT4, KHNYN, AC118754.2, VIM, KMT5A, FASTK, DNAJC27-AS1, RAB3IP-DT, SCO1, ZNF146, ENSG00000258018, LINC02014, AMER2, ENSG00000248807, ENSG00000235013, CALHM2, RGPD8, HAAO,
MRPL35, AC104389.5, SLC5A3, ENTR1, MINCR, RN7SKP15, ENSG00000225167, TGM7, ENSG00000243024, CD70, TBXA2R, TTLL1, KLRK1, ENSG00000258658, ENSG00000251308, PCDHA10, ILF3-DT, PC, CRTC2, SDCBP2, ENSG00000250922, SLC66A3, TH, HOXC10, ENSG00000236382,
ENSG00000226864, NCOA3, NIF3L1, AC098934.4, NBEAL1, VAX2, ENSG00000267653, RNFT1-DT, ENSG00000257288, CFAP77, ASB15-AS1, DHRS9, ZBTB14, INTS4, ENSG00000230309, GNL3L, ZDHHC9, AC103808.1, CROCCP2, APOO, MIR4259, ARHGAP11A, ENSG00000227946, RNU6-1102P, ENSG00000231923
